# Ophthalmoparesis

Organism: Homo sapiens
Source: Human Phenotype Ontology gene annotations

Ophthalmoplegia is a paralysis or weakness of one or more of the muscles that control eye movement.

Genes with this phenotype in their diseases (80):
- ABCD3 (ATP binding cassette subfamily D member 3): Oculopharyngodistal myopathy (ORPHA:98897, very frequent)
- ACTN2 (actinin alpha 2): myopathy, congenital, with structured cores and z-line abnormalities (OMIM:618654)
- AFG3L2 (AFG3 like matrix AAA peptidase subunit 2): Spinocerebellar ataxia type 28 (ORPHA:101109, frequent); spinocerebellar ataxia type 28 (OMIM:610246, 8/11); optic atrophy 12 (OMIM:618977, 1/1)
- ALDH4A1 (aldehyde dehydrogenase 4 family member A1): Hyperprolinemia type 2 (ORPHA:79101, occasional)
- ATN1 (atrophin 1): Dentatorubral pallidoluysian atrophy (ORPHA:101, frequent)
- ATXN1 (ataxin 1): Spinocerebellar ataxia type 1 (ORPHA:98755, occasional)
- ATXN2 (ataxin 2): Spinocerebellar ataxia type 2 (ORPHA:98756, occasional)
- ATXN7 (ataxin 7): Spinocerebellar ataxia type 7 (ORPHA:94147, frequent)
- BIN1 (bridging integrator 1): Autosomal recessive centronuclear myopathy (ORPHA:169186, occasional)
- CACNA1S (calcium voltage-gated channel subunit alpha1 S): Thyrotoxic periodic paralysis (ORPHA:79102, very rare)
- CHAT (choline O-acetyltransferase): congenital myasthenic syndrome 6 (OMIM:254210)
- CHRNA1 (cholinergic receptor nicotinic alpha 1 subunit): myasthenic syndrome, congenital, 1A, slow-channel (OMIM:601462); myasthenic syndrome, congenital, 1B, fast-channel (OMIM:608930)
- CHRNE (cholinergic receptor nicotinic epsilon subunit): congenital myasthenic syndrome 4C (OMIM:608931, 1/1); congenital myasthenic syndrome 4A (OMIM:605809)
- COL13A1 (collagen type XIII alpha 1 chain): Synaptic congenital myasthenic syndrome (ORPHA:98915, frequent)
- COLQ (collagen like tail subunit of asymmetric acetylcholinesterase): Synaptic congenital myasthenic syndrome (ORPHA:98915, frequent); congenital myasthenic syndrome 5 (OMIM:603034)
- COX10 (cytochrome c oxidase assembly factor heme A:farnesyltransferase COX10): mitochondrial complex IV deficiency, nuclear type 1 (OMIM:220110, 2/2)
- COX15 (cytochrome c oxidase assembly factor COX15): mitochondrial complex IV deficiency, nuclear type 1 (OMIM:220110, 2/2)
- COX6B1 (cytochrome c oxidase subunit 6B1): mitochondrial complex IV deficiency, nuclear type 1 (OMIM:220110, 2/2)
- DNA2 (DNA replication helicase/nuclease 2): mitochondrial DNA deletion syndrome with progressive myopathy (OMIM:615156, 1/4)
- DNM2 (dynamin 2): autosomal dominant centronuclear myopathy (OMIM:160150, 3/4)
- DOK7 (docking protein 7): congenital myasthenic syndrome 10 (OMIM:254300, occasional)
- FASTKD2 (FASTK mitochondrial RNA regulator 2): mitochondrial complex IV deficiency, nuclear type 1 (OMIM:220110, 2/2)
- GABRA3 (gamma-aminobutyric acid type A receptor subunit alpha3): Thyrotoxic periodic paralysis (ORPHA:79102, very rare)
- GFPT1 (glutamine--fructose-6-phosphate transaminase 1): congenital myasthenic syndrome 4C (OMIM:608931, 1/1); congenital myasthenic syndrome 12 (OMIM:610542)
- GIPC1 (GIPC PDZ domain containing family member 1): Oculopharyngodistal myopathy (ORPHA:98897, very frequent)
- GSN (gelsolin): AGel amyloidosis (ORPHA:85448, occasional)
- GUK1 (guanylate kinase 1): mitochondrial DNA depletion syndrome-21 (OMIM:621071, 1/3)
- HLA-B (major histocompatibility complex, class I, B): Giant cell arteritis (ORPHA:397, frequent)
- HLA-DRB1 (major histocompatibility complex, class II, DR beta 1): Giant cell arteritis (ORPHA:397, frequent)
- ISCU (iron-sulfur cluster assembly enzyme): hereditary myopathy with lactic acidosis due to ISCU deficiency (OMIM:255125, 1/1)
- JPH1 (junctophilin 1): congenital myopathy 25 (OMIM:620964, 1/1)
- KCNJ18 (potassium inwardly rectifying channel subfamily J member 18): Thyrotoxic periodic paralysis (ORPHA:79102, very rare)
- KLHL40 (kelch like family member 40): nemaline myopathy 8 (OMIM:615348, 4/23)
- LAMB2 (laminin subunit beta 2): Synaptic congenital myasthenic syndrome (ORPHA:98915, frequent)
- LIG3 (DNA ligase 3): Mitochondrial neurogastrointestinal encephalomyopathy (ORPHA:298, frequent)
- LRP12 (LDL receptor related protein 12): oculopharyngodistal myopathy 1 (OMIM:164310, 39/47); Oculopharyngodistal myopathy (ORPHA:98897, very frequent)
- MAPT (microtubule associated protein tau): progressive supranuclear palsy-parkinsonism syndrome (OMIM:260540)
- MPV17 (mitochondrial inner membrane protein MPV17): mitochondrial DNA depletion syndrome 6 (hepatocerebral type) (OMIM:256810, 1/2)
- MT-ATP6 (mitochondrially encoded ATP synthase 6): Mitochondrial DNA-associated Leigh syndrome (ORPHA:255210, frequent)
- MT-ND1 (mitochondrially encoded NADH dehydrogenase 1): Mitochondrial DNA-associated Leigh syndrome (ORPHA:255210, frequent)
- MT-ND2 (mitochondrially encoded NADH dehydrogenase 2): Mitochondrial DNA-associated Leigh syndrome (ORPHA:255210, frequent)
- MT-ND3 (mitochondrially encoded NADH dehydrogenase 3): Mitochondrial DNA-associated Leigh syndrome (ORPHA:255210, frequent)
- MT-ND4 (mitochondrially encoded NADH dehydrogenase 4): Mitochondrial DNA-associated Leigh syndrome (ORPHA:255210, frequent)
- MT-ND5 (mitochondrially encoded NADH dehydrogenase 5): Mitochondrial DNA-associated Leigh syndrome (ORPHA:255210, frequent)
- MT-ND6 (mitochondrially encoded NADH dehydrogenase 6): Mitochondrial DNA-associated Leigh syndrome (ORPHA:255210, frequent)
- MT-TK (mitochondrially encoded tRNA lysine): Mitochondrial DNA-associated Leigh syndrome (ORPHA:255210, frequent); Mitochondrial DNA-related cardiomyopathy and hearing loss (ORPHA:1349, frequent)
- MT-TL1 (mitochondrially encoded tRNA leucine 1 (UUA/G)): Mitochondrial DNA-associated Leigh syndrome (ORPHA:255210, frequent)
- MT-TN (mitochondrially encoded tRNA asparagine): mitochondrial complex IV deficiency, nuclear type 1 (OMIM:220110, 2/2)
- MT-TS1 (mitochondrially encoded tRNA serine 1 (UCN)): mitochondrial complex IV deficiency, nuclear type 1 (OMIM:220110, 2/2)
- MT-TV (mitochondrially encoded tRNA valine): Mitochondrial DNA-associated Leigh syndrome (ORPHA:255210, frequent)
- MT-TW (mitochondrially encoded tRNA tryptophan): Mitochondrial DNA-associated Leigh syndrome (ORPHA:255210, frequent)
- MTMR14 (myotubularin related protein 14): autosomal dominant centronuclear myopathy (OMIM:160150, 3/4)
- MUSK (muscle associated receptor tyrosine kinase): congenital myasthenic syndrome 4C (OMIM:608931, 1/1)
- NOTCH2NLC (notch 2 N-terminal like C): Oculopharyngodistal myopathy (ORPHA:98897, very frequent)
- NUTM2B-AS1 (NUTM2B antisense RNA 1): Oculopharyngodistal myopathy (ORPHA:98897, very frequent)
- P4HA2 (prolyl 4-hydroxylase subunit alpha 2): Giant cell arteritis (ORPHA:397, frequent)
- PLEC (plectin): Epidermolysis bullosa simplex with muscular dystrophy (ORPHA:257, very frequent)
- POLG (DNA polymerase gamma, catalytic subunit): Autosomal dominant progressive external ophthalmoplegia (ORPHA:254892, frequent); mitochondrial DNA depletion syndrome 1 (OMIM:603041, 35/35); Sensory ataxic neuropathy-dysarthria-ophthalmoparesis syndrome (ORPHA:70595, frequent); 3 more
- POLG2 (DNA polymerase gamma 2, accessory subunit): Autosomal dominant progressive external ophthalmoplegia (ORPHA:254892, frequent)
- PTPN22 (protein tyrosine phosphatase non-receptor type 22): Giant cell arteritis (ORPHA:397, frequent)
- RILPL1 (Rab interacting lysosomal protein like 1): Oculopharyngodistal myopathy (ORPHA:98897, very frequent)
- RNASEH1 (ribonuclease H1): progressive external ophthalmoplegia with mitochondrial DNA deletions, autosomal recessive 2 (OMIM:616479, 1/4)
- RRM2B (ribonucleotide reductase regulatory TP53 inducible subunit M2B): Autosomal dominant progressive external ophthalmoplegia (ORPHA:254892, frequent); Mitochondrial neurogastrointestinal encephalomyopathy (ORPHA:298, frequent)
- RYR1 (ryanodine receptor 1): Autosomal recessive centronuclear myopathy (ORPHA:169186, occasional)
- SCN4A (sodium voltage-gated channel alpha subunit 4): Myotonia permanens (ORPHA:99735, occasional); Acetazolamide-responsive myotonia (ORPHA:99736, occasional); Hyperkalemic periodic paralysis (ORPHA:682, occasional)
- SCO1 (synthesis of cytochrome C oxidase 1): mitochondrial complex IV deficiency, nuclear type 1 (OMIM:220110, 2/2)
- SCO2 (synthesis of cytochrome C oxidase 2): mitochondrial complex IV deficiency, nuclear type 1 (OMIM:220110, 2/2)
- SLC25A4 (solute carrier family 25 member 4): Autosomal dominant progressive external ophthalmoplegia (ORPHA:254892, frequent)
- SLC5A7 (solute carrier family 5 member 7): congenital myasthenic syndrome 20 (OMIM:617143, 5/5)
- SPEG (striated muscle enriched protein kinase): Autosomal recessive centronuclear myopathy (ORPHA:169186, occasional)
- SURF1 (SURF1 cytochrome c oxidase assembly factor): mitochondrial complex IV deficiency, nuclear type 1 (OMIM:220110, 2/2)
- SYNE1 (spectrin repeat containing nuclear envelope protein 1): Autosomal recessive ataxia, Beauce type (ORPHA:88644, occasional)
- TACO1 (translational activator of cytochrome c oxidase I): mitochondrial complex IV deficiency, nuclear type 1 (OMIM:220110, 2/2)
- TCIRG1 (T cell immune regulator 1, ATPase H+ transporting V0 subunit a3): autosomal recessive osteopetrosis 1 (OMIM:259700)
- TEFM (transcription elongation factor, mitochondrial): combined oxidative phosphorylation deficiency 58 (OMIM:620451, 1/1)
- TTN (titin): Autosomal recessive centronuclear myopathy (ORPHA:169186, occasional)
- TUBA4A (tubulin alpha 4a): congenital myopathy 26 (OMIM:621225, 1/1)
- TWNK (twinkle mtDNA helicase): Autosomal dominant progressive external ophthalmoplegia (ORPHA:254892, frequent); Sensory ataxic neuropathy-dysarthria-ophthalmoparesis syndrome (ORPHA:70595, frequent); sensory ataxic neuropathy, dysarthria, and ophthalmoparesis (OMIM:607459, 1/7)
- TYMP (thymidine phosphorylase): mitochondrial DNA depletion syndrome 1 (OMIM:603041, 35/35); Mitochondrial neurogastrointestinal encephalomyopathy (ORPHA:298, frequent)
- UCHL1 (ubiquitin C-terminal hydrolase L1): early-onset progressive neurodegeneration-blindness-ataxia-spasticity syndrome (OMIM:615491, 1/3)

Further genes annotated to more specific terms (248):
ABCA4, ABCB7, ACADS, ACTA1, ADA2, ADPRS, AGBL5, AHI1, AHR, AIP, AKT1, AKT3, ANGPTL6, APTX, ARHGEF18, ARL2BP, ARL3, ARL6, ATG7, ATP5F1A, ATP5F1D, ATP5F1E, ATP5MK, ATP5PO, ATPAF2,
ATXN3, BAP1, BBS1, BBS2, BEST1, C1QBP, CA4, CC2D2A, CDH23, CDHR1, CDKL5, CERKL, CFAP20, CFAP418, CHN1, CHRNB1, CHRND, CISD2, CLRN1, CNGA1, CNGB1, COL25A1, COL3A1, COL4A2, COQ8B,
COX16, CRB1, CRX, DGUOK, DHDDS, DHX37, DHX38, DNM1L, EARS2, ENG, EYS, FA2H, FAM161A, FDXR, FRG1, FSCN2, FSD1L, GABBR2, GBA1, GPR101, GRIN1, GUCA1B, HACD1, HGSNAT, HKDC1,
HNRNPA2B1, HPDL, HRAS, IARS2, IDH3A, IDH3B, IFT140, IFT172, IFT43, IFT88, IMPDH1, IMPG1, IMPG2, INPP4A, ITGA7, KCND3, KIAA1549, KIF21A, KIZ, KLHL41, KLHL7, KRAS, LAMA2, LMOD3, LRAT,
LYRM7, MAFB, MAK, MAP3K20, MCM3AP, MECP2, MEN1, MERTK, MFF, MGME1, MICU1, MT-ATP8, MT-CO1, MT-CO2, MT-CO3, MT-CYB, MT-TC, MT-TF, MT-TH, MT-TL2, MT-TQ, MT-TS2, MT-TT, MTM1, MTOR,
MTRFR, MTTP, MYF5, MYF6, MYH2, MYL2, MYMK, MYO9A, NADK2, NAXD, NDUFAF2, NDUFS1, NDUFV1, NEB, NEK2, NF2, NFU1, NR2E3, NRAS, NRL, NSUN3, NTNG1, OFD1, OPA1, PABPN1,
PCARE, PCYT1A, PDE6A, PDE6B, PDE6G, PDGFB, PHOX2A, PIEZO2, PIK3CA, PLXND1, PMPCA, POLRMT, POMGNT1, PPIB, PRCD, PROM1, PRPF3, PRPF31, PRPF4, PRPF6, PRPF8, PRPH2, PSAP, RBP3, RDH12,
REEP6, REV3L, RGR, RHO, RLBP1, RNU4-2, RNU6-1, RNU6-2, RNU6-8, RNU6-9, ROBO3, ROM1, RP1, RP1L1, RP2, RP9, RPE65, RPGR, RRM1, SAG, SALL4, SAXO6, SBF1, SCAPER, SDHA,
SDHAF1, SDHB, SDHD, SELENON, SEMA4A, SLC18A3, SLC19A3, SLC52A3, SLC7A14, SLC9A6, SMARCB1, SMARCE1, SMC1A, SMO, SNRNP200, SPATA7, STIM1, STUB1, SUCLA2, SUFU, TAMM41, TERT, TGFBR3, TGM6, THSD1,
TK2, TMEM216, TMEM67, TOP3A, TOPORS, TPK1, TPM2, TPM3, TRAF7, TRPV4, TSPYL1, TTC8, TUB, TUBA1A, TUBB2B, TUBB3, TULP1, UGT1A1, USH2A, VARS2, WFS1, ZNF408, ZNF513

Identifier: HP:0000597
Synonyms: Extraocular muscle palsy; Extraocular muscle paralysis; Weakness of extraocular eye movement; Weakness of muscles controlling eye movement
Parent terms: is a Abnormality of eye movement
Child terms with annotated genes: Ophthalmoplegia (280); Weak extraocular muscles (12); Oculomotor nerve palsy (29); Setting-sun eye phenomenon (1)
